Virus-Host PPI P-HIPSTer 2020
Organism: Homo sapiens
Source: Enrichr
Each entry lists human proteins that interact, or are predicted to interact, with a virus or viral protein.

## Monkeypox virus Zaire-96-I-16 poxvirus myristoylprotein (gene: G10R)
Genes: YWHAG, YWHAE, YWHAB, YWHAQ, SFN, YWHAZ, YWHAH

## Monkeypox virus Zaire-96-I-16 IL-18 binding protein (gene: D6L)
Genes: SRC, STAT1, STAT3, BRCA1, GRB2

## Monkeypox virus Zaire-96-I-16 DNA-binding virion core protein (gene: M4R)
Genes: YWHAG, YWHAE, YWHAB, YWHAQ, SFN, YWHAZ, YWHAH

## Monkeypox virus Zaire-96-I-16 B21R (gene: B21R)
Genes: YWHAG, YWHAE, YWHAB, YWHAQ, SFN, YWHAZ, YWHAH

## Monkeypox virus Zaire-96-I-16 hypothetical protein (gene: N1R)
Genes: SMAD3, SRC, STAT1, BAG3, STAT3, ATM, GRB2

## Monkeypox virus Zaire-96-I-16 A49R (gene: A49R)
Genes: DTYMK, BAG3, STAT3, CMPK2, YWHAZ

## Monkeypox virus Zaire-96-I-16 A25R (gene: A25R)
Genes: PCNA, POLR3A, POLR2J2, RAD23B, POLR2I, POLR2J, SQSTM1, POLR2L

## Monkeypox virus Zaire-96-I-16 A10L (gene: A10L)
Genes: YWHAG, YWHAE, YWHAB, YWHAQ, SFN, YWHAZ, YWHAH

## Monkeypox virus Zaire-96-I-16 DNA-binding phosphoprotein (gene: I3L)
Genes: YWHAG, YWHAE, YWHAB, YWHAQ, SFN, YWHAZ, YWHAH

## Monkeypox virus Zaire-96-I-16 B19R (gene: B19R)
Genes: SERPINB12, ITGA4, MSN, COPB1, TRIM28, GRB2, EZR

## Monkeypox virus Zaire-96-I-16 E1R (gene: E1R)
Genes: YWHAG, RB1, YWHAE, YWHAB, YWHAQ, SFN, YWHAZ, YWHAH

## Mumps virus fusion protein (gene: F)
Genes: MAFF, C4BPA, PRC1, LIG4, RCOR1

## Mumps virus nucleocapsid protein (gene: NP)
Genes: YWHAG, YWHAE, YWHAB, YWHAQ, SFN, YWHAZ, YWHAH

## Mumps virus hemagglutinin-neuraminidase (gene: HN)
Genes: YWHAG, YWHAE, YWHAB, YWHAQ, AP2A1, GRB2, YWHAZ, YWHAH

## Mumps virus genotype G membrane protein (gene: M)
Genes: YWHAG, YWHAE, YWHAB, YWHAQ, GRB2, YWHAZ, YWHAH

## Mumps virus genotype G fusion protein (gene: F)
Genes: MAFF, ARHGEF38, ATM, C4BPA, PRC1, LIG4, BRCA1, RCOR1

## Mumps virus genotype G nucleocapsid protein (gene: NC)
Genes: YWHAG, YWHAE, YWHAB, YWHAQ, SFN, YWHAZ, YWHAH

## Mumps virus genotype G hemagglutinin-neuraminidase (gene: HN)
Genes: YWHAG, YWHAE, YWHAB, YWHAQ, AP2A1, GRB2, YWHAZ, YWHAH

## Mumps virus strain Jeryl Lynn I protein (gene: I)
Genes: SRC, STAT1, STAT3, ATM, GRB2

## Mumps virus strain Jeryl Lynn matrix protein (gene: M)
Genes: YWHAG, YWHAE, YWHAB, YWHAQ, GRB2, YWHAZ, YWHAH

## Mumps virus strain Jeryl Lynn nucleocapsid protein (gene: NP)
Genes: YWHAG, YWHAE, YWHAB, YWHAQ, SFN, YWHAZ, YWHAH

## Mumps virus strain Jeryl Lynn hemagglutinin/neuraminidase (gene: HN)
Genes: YWHAG, YWHAE, YWHAB, YWHAQ, AP2A1, GRB2, YWHAZ, YWHAH

## Mupapillomavirus 1 E6 protein (gene: E6)
Genes: SRC, STAT1, BAG3, STAT3, GRB2

## Murray Valley encephalitis virus NS1 protein
Genes: YWHAG, YWHAE, YWHAB, YWHAQ, SFN, YWHAZ, YWHAH

## Murray Valley encephalitis virus NS1
Genes: YWHAG, YWHAE, YWHAB, YWHAQ, SFN, YWHAZ, YWHAH

## Nipah henipavirus V protein
Genes: YWHAG, YWHAE, YWHAB, YWHAQ, SFN, YWHAZ, YWHAH

## Nipah henipavirus W protein
Genes: YWHAG, YWHAE, YWHAB, YWHAQ, SFN, YWHAZ, KPNA4, YWHAH

## Nipah henipavirus matrix protein (gene: M)
Genes: YWHAG, SRC, YWHAE, YWHAB, YWHAQ, GRB2, YWHAZ, YWHAH

## Norovirus GII/Hu/JP/2000/GII.P12_GII.12/Saitama/KU16 VP2 (gene: VP2)
Genes: YWHAG, YWHAE, YWHAB, YWHAQ, SFN, YWHAZ, YWHAH

## Norovirus GII/Hu/JP/2001/GII.P12_GII.12/Saitama/T15 VP2 (gene: VP2)
Genes: YWHAG, YWHAE, YWHAB, YWHAQ, SFN, YWHAZ, YWHAH

## Norovirus GII/Hu/JP/2001/GII.P12_GII.12/Saitama/T18 VP2 (gene: VP2)
Genes: YWHAG, YWHAE, YWHAB, YWHAQ, SFN, YWHAZ, YWHAH

## Norovirus GII/Hu/JP/2001/GII.P22_GII.5/Saitama/T49 VP2 (gene: VP2)
Genes: YWHAG, YWHAE, YWHAB, YWHAQ, SFN, YWHAZ, YWHAH

## Norovirus GII/Hu/JP/2002/GII.P5_GII.5/Saitama/T52 VP2 (gene: VP2)
Genes: YWHAG, YWHAE, YWHAB, YWHAQ, SFN, YWHAZ, YWHAH

## Norovirus GII/Hu/JP/2007/GII.P21_GII.21/Kawasaki/YO284 VP2 (gene: VP2)
Genes: YWHAG, YWHAE, YWHAB, YWHAQ, SFN, YWHAZ, YWHAH

## Norovirus Hu/GII-4/CGMH01/2006/TW minor viral capsid protein (gene: VP2)
Genes: YWHAG, YWHAE, YWHAB, YWHAQ, SFN, YWHAZ, YWHAH

## Norovirus Hu/GII-4/CGMH07/2006/TW minor viral capsid protein (gene: VP2)
Genes: YWHAG, YWHAE, YWHAB, YWHAQ, SFN, YWHAZ, YWHAH

## Norovirus Hu/GII.12/CGMH38/2010/TW VP2
Genes: YWHAG, YWHAE, YWHAB, YWHAQ, SFN, YWHAZ, YWHAH

## Norovirus Hu/GII.12/CGMH39/2010/TW VP2
Genes: YWHAG, YWHAE, YWHAB, YWHAQ, SFN, YWHAZ, YWHAH

## Norovirus Hu/GII.12/CGMH40/2010/TW VP2
Genes: YWHAG, YWHAE, YWHAB, YWHAQ, SFN, YWHAZ, YWHAH

## Norovirus Hu/GII.12/CGMH41/2010/TW VP2
Genes: YWHAG, YWHAE, YWHAB, YWHAQ, SFN, YWHAZ, YWHAH

